Gene list: Monkeypox virus bifunctional palmitylprotein/Holliday junction endonuclease
Species: Homo sapiens
Database: Enrichr library Virus-Host PPI P-HIPSTer 2020
Set type: human proteins that interact, or are predicted to interact, with a virus or viral protein
Resource: http://phipster.org/

Genes (29):
SRC, ESR2, NR0B2, VDR, CSNK2A1, YWHAH, CD8A, ARHGEF4, AR, GRB2, PPARG, BAG3, RXRA, YWHAQ, YWHAE, YWHAB, CTNNB1, SFN, NR3C1, ESR1, NR4A1, PGR, YWHAZ, ATM, STAT3,
THRA, YWHAG, STAT1, RARA
